Disease: Leri-Weill dyschondrosteosis
Species: Homo sapiens
Database: GenCC gene-disease validity submissions
Identifier: MONDO:0007481

Genes (1):
- SHOX (SHOX homeobox): definitive (x-linked, Ambry Genetics); strong (x-linked, Labcorp Genetics (formerly Invitae)) PMID:9590292 PMID:11403039; supportive (autosomal dominant, Orphanet) PMID:20301394; strong (autosomal dominant, PanelApp Australia); 1 more
